Organism: Homo sapiens
Source: Orphanet rare diseases and associated genes

Associated genes (1):
- TBX3 (T-box transcription factor 3): disease-causing germline mutation(s) (loss of function), PMID:19938096 PMID:10330342 PMID:12668170

Disease: Ulnar-mammary syndrome
A rare congenital anomalies syndrome characterized by a variable spectrum of ulnar defects, mammary and apocrine gland hypoplasia and genital anomalies. The most frequent signs include fifth finger and dental anomalies, delayed puberty and mammary hypoplasia. Short stature and obesity are common.
Identifier: ORPHA:3138
Parent terms: is a Syndromic anorectal malformation; is a Syndrome with limb reduction defects; is a Multiple congenital anomalies/dysmorphic syndrome-intellectual disability; is a Genetic multiple congenital anomalies/dysmorphic syndrome-intellectual disability; is a Genetic syndrome with limb reduction defects; is a Deficient breast volume or number
